peroxisome biogenesis disorder 8A
Danio rerio, Alliance of Genome Resources disease annotations

A Zellweger syndrome that has material basis in homozygous mutation in the PEX16 gene on chromosome 11p11.

Identifier: DOID:0080483
Synonyms: PBD8A; peroxisome biogenesis disorder 8A (Zellweger)
Parent terms: is a peroxisomal biogenesis disorder; is a Zellweger syndrome
Evidence codes: IEA electronic annotation

Associated genes (1):
- pex16 (peroxisomal biogenesis factor 16): implicated via orthology, IEA based on PEX16 (Hsa), Pex16 (Dme)
